preaxial polydactyly type IV
Xenopus tropicalis, Alliance of Genome Resources disease annotations

A polydactyly that has material basis in heterozygous mutation in the GLI3 gene on chromosome 7p14.

Identifier: DOID:0060985
Synonyms: CP1; crossed polydactyly type 1; crossed polydactyly type I; POLYSYNDACTYLY 4; PPD4; preaxial polydactyly 4
Parent terms: is a autosomal dominant disease; is a Preaxial Polydactyly
Evidence codes: IEA electronic annotation

Associated genes (1):
- gli3 (GLI family zinc finger 3): implicated via orthology, IEA based on GLI3 (Hsa)
